alkyl hydroperoxide reductase activity (GO:0008785)
Homo sapiens, miEAA, GO Annotations indirect mature

microRNAs (29):
- hsa-miR-378j
- hsa-miR-500b-5p
- hsa-miR-374a-5p
- hsa-miR-3167
- hsa-miR-599
- hsa-miR-4292
- hsa-miR-876-5p
- hsa-miR-362-5p
- hsa-miR-181a-5p
- hsa-miR-15b-5p
- hsa-miR-15a-5p
- hsa-miR-6839-5p
- hsa-miR-374b-5p
- hsa-miR-4698
- hsa-miR-4308
- hsa-miR-320a-3p
- hsa-miR-607
- hsa-miR-375-3p
- hsa-miR-3163
- hsa-miR-193b-3p
- hsa-miR-501-5p
- hsa-miR-26a-5p
- hsa-miR-548at-5p
- hsa-miR-6791-5p
- hsa-miR-23b-3p
- hsa-miR-1290
- hsa-miR-383-5p
- hsa-miR-3161
- hsa-miR-8063
